Organism: Homo sapiens
Source: Enrichr library GO Biological Process 2026
Set type: genes annotated to a Gene Ontology biological process
Resource: http://www.geneontology.org/

Genes (25):
ABL1, C1QBP, CGAS, CSNK2A1, FANCB, FBH1, HELB, KAT5, KLHL15, KMT5A, MAD2L2, MAGEF1, PARPBP, PLK1, POLQ, RADX, RIF1, RMI2, SENP3, SHLD1, SHLD2, SHLD3, SMCHD1, TP53BP1, UBQLN4

Set: Negative Regulation of Double-Strand Break Repair via Homologous Recombination (GO:2000042)
